mir-28
Rattus norvegicus, miEAA, miRBase Family precursor

microRNAs (3):
rno-mir-151, rno-mir-28, rno-mir-3586
